Organism: Caenorhabditis elegans
Source: WormEnrichr library Anatomic Associations WormBase 2018
Set type: genes associated with an anatomical structure

Genes (12):
ceh-14 dhc-3 dkf-2 flp-2 flp-22 flp-7 inx-7 kal-1 ntr-1 ntr-2 tor-2 unc-9

Gene list: PVW(WBbt:0008438)
